Organism: Homo sapiens
Source: DSigDB
Evidence: ChEMBL activity

Targets (1):
- HSD17B10 (hydroxysteroid 17-beta dehydrogenase 10): Potency 25118.9 nM

Compound: stearic acid
